# aspartic endopeptidase activity, intramembrane cleaving

Organism: Xenopus tropicalis
Source: Gene Ontology annotations
Aspect: molecular function
Evidence codes: IBA biological aspect of ancestor; IEA electronic annotation

Catalysis of the hydrolysis of nonterminal peptide bonds in a polypeptide chain, occurring within a membrane.

Genes annotated directly: enables, IEA; IBA (6):
- psen2 (presenilin 2)
- sppl2b (signal peptide peptidase like 2B)
- hm13 (histocompatibility (minor) 13)
- sppl2a (signal peptide peptidase like 2A)
- psen1 (presenilin 1)
- sppl3 (signal peptide peptidase like 3)

Identifier: GO:0042500
Parent terms: is a aspartic-type endopeptidase activity
